Organism: Homo sapiens
Source: Enrichr library Jensen DISEASES
Set type: genes associated with a disease
Resource: http://diseases.jensenlab.org/

Genes (246):
DSCAML1, MEF2C, ST3GAL4, EDEM2, NUTF2, APOB, LPL, GCOM1, RD3, COL4A2, TTC39B, BACE1, OLFM3, CILP2, ZC3HC1, COL11A2, MYH15, TNIK, VPS8, GALNT2, PRKAR1A, HERPUD1, MTAP, GPR39, CNGB3,
IL1RAPL1, WWOX, TMEM163, SMG6, OASL, CUX2, ROBO1, IQCJ, WDR81, SLITRK5, SLC17A4, APOA4, GATAD2A, FHIT, DTNB, BCAP29, KCTD10, LDLR, LDAH, PHLDA2, OPRM1, VTA1, MYL2, MRAS, C5orf67,
CDH2, PDGFD, CASR, JCAD, FMNL2, XKR6, POU5F1, FAM174A, BCAM, MEPE, IL6R, IGSF5, GPN1, MACROD2, ENO4, IRX4, ANKRD6, DYNC2H1, TLR10, AFF1, FLT1, APOA5, FNDC1, PCSK9, PSRC1,
FAM241A, TENT5A, GCKR, CALCRL, XRCC4, ZFAT, HAVCR1, ERMP1, LBH, PDYN, SIK3, BCL3, LEPR, PRDM6, SEZ6L, ALDH5A1, PCGF3, MTHFD1L, SLC7A13, SMARCA4, NKAIN4, ABCG5, KCTD7, GPR101, KHDRBS2,
CYP1A2, CDH13, DPP6, MRPL33, GOT2, ITGA11, CRCP, GRID1, GMPR, FN1, TRIM5, TMEM232, PHYHIP, FARS2, LIPA, EDC4, LRRC63, SLITRK1, ABCG8, B4GALT4, APOC1, RPLP1, CD82, GFOD2, ARFGEF3,
CETP, BCHE, ZNF518B, OR4A47, ABCB11, USP24, SMAD3, BUD13, FAN1, FYB2, ZNF101, TCF21, PSAT1, CELSR2, OFCC1, LHPP, EPB41L4A, VEGFA, LIPC, ASIC2, DOCK7, DNM2, ZPR1, APOE, TRIM22,
RBKS, THSD4, WDR86, SNX17, CDK14, TIAM1, TAGLN, PPP4R1, VSTM2B, BAALC, SLC38A11, RYR3, E2F4, VAV2, SLC35D4, TCF7L2, TTC29, PROCR, CDKN2AIP, RNF130, SAFB2, ZNF512, RASIP1, ANKS1A, LOXL1,
ADAMTS7, RABGEF1, DPEP2, ZWINT, LPA, ACAD10, GRIN3A, MIA3, HHIPL1, SNAPC4, CHRDL1, NECTIN2, FAM120B, PLEKHO2, MYO1H, ABCA1, MTNR1B, DGKD, KLHL29, ZSCAN2, MACO1, CXCL12, GSS, AASS, FADS2,
F5, LLPH, TFAP2B, TDRD15, ACAA2, ANP32B, NLRC5, RETN, PLPP3, NDST4, DNAH11, TPTE2, WDR12, UBE2Z, SUGP1, MCF2L, ANGPTL8, SPATA31H1, HLA-DQB1, TYW3, INPP5D, RNFT1, MYO6, HNF1A, NCAN,
ISX, AKAP13, LAMC2, TSBP1, ASZ1, SLC22A3, TFPI, EIF3H, ANTXR2, STAB2, ANO6, SLC2A9, HMGCR, BTD, FHL5, CRP, SOX7, TBC1D7, MAP9, DOCK6, TOMM40

Gene list: Cardiovascular system disease
